Compound: ESKETAMINE
Species: Homo sapiens
Database: DGIdb

Targets (7):
- GRIN2D (glutamate ionotropic receptor NMDA type subunit 2D): negative modulator; ChEMBL
- GRIN2C (glutamate ionotropic receptor NMDA type subunit 2C): negative modulator; ChEMBL
- GRIN1 (glutamate ionotropic receptor NMDA type subunit 1): negative modulator; ChEMBL
- GRIN2B (glutamate ionotropic receptor NMDA type subunit 2B): negative modulator; ChEMBL
- GRIN2A (glutamate ionotropic receptor NMDA type subunit 2A): negative modulator; ChEMBL
- GRIN3A (glutamate ionotropic receptor NMDA type subunit 3A): negative modulator; ChEMBL
- GRIN3B (glutamate ionotropic receptor NMDA type subunit 3B): negative modulator; ChEMBL
